Relations of Homo sapiens PTPRR in curated interaction databases, through Pathway Commons

PTPRR interacts with AATK (IntAct/BioGRID) [PMID 28065597]; ACTG1 (IntAct/BioGRID) [PMID 31980649]; ALDH18A1 (IntAct/BioGRID) [PMID 27880917]; ARGLU1 (IntAct/BioGRID) [PMID 31980649]; ATAD3A (IntAct/BioGRID) [PMID 31980649]; ATP5MF (IntAct/BioGRID) [PMID 31980649]; BOLA2 (IntAct/BioGRID) [PMID 31980649]; BOLA2B (IntAct/BioGRID) [PMID 31980649]; C1orf35 (IntAct/BioGRID) [PMID 31980649]; CBS (BioGRID) [PMID 27432908]; CCDC6 (BioGRID) [PMID 28065597]; CCT2 (IntAct/BioGRID) [PMID 31980649]; CCT3 (IntAct/BioGRID) [PMID 31980649]; CCT4 (IntAct/BioGRID) [PMID 31980649]; CCT5 (IntAct/BioGRID) [PMID 31980649]; CCT6A (IntAct/BioGRID) [PMID 31980649]; CCT7 (IntAct/BioGRID) [PMID 31980649]; CCT8 (IntAct/BioGRID) [PMID 31980649]; CCT8L1P (BioGRID) [PMID 27432908]; CDH2 (IntAct) [PMID 19167335]; CEP290 (BioGRID) [PMID 26638075]; CFL1 (IntAct/BioGRID) [PMID 31980649]; CNKSR1 (BioGRID) [PMID 34187934]; CORO1C (IntAct/BioGRID) [PMID 31980649]; DDX28 (IntAct/BioGRID) [PMID 31980649].
PTPRR interacts with DDX46 (IntAct/BioGRID) [PMID 31980649]; DHPS (IntAct/BioGRID) [PMID 27432908, 27880917]; DNAJA3 (IntAct/BioGRID) [PMID 31980649]; DNAJC13 (IntAct/BioGRID) [PMID 27880917]; EGFR (IntAct/BioGRID) [PMID 28065597]; EIF3F (BioGRID) [PMID 31527668]; EPHA2 (IntAct/BioGRID) [PMID 28065597]; ERBB2 (IntAct/BioGRID) [PMID 28065597]; ERBB3 (IntAct/BioGRID) [PMID 28065597]; ERBB4 (IntAct/BioGRID) [PMID 28065597]; FARSB (IntAct/BioGRID) [PMID 31980649]; FBL (IntAct/BioGRID) [PMID 31980649]; FGFR2 (IntAct/BioGRID) [PMID 28065597]; FGFR4 (IntAct/BioGRID) [PMID 28065597]; GABARAPL1 (IntAct/BioGRID) [PMID 32296183]; GRWD1 (IntAct/BioGRID) [PMID 31980649]; HNRNPL (BioGRID) [PMID 28611215]; HSP90B1 (IntAct/BioGRID) [PMID 31980649]; HSPA4 (BioGRID) [PMID 28675297]; HSPA4L (BioGRID) [PMID 27432908, 28675297]; HSPD1 (IntAct/BioGRID) [PMID 31980649]; IGF1R (IntAct/BioGRID) [PMID 28065597]; INSR (IntAct/BioGRID) [PMID 28065597]; KCTD5 (IntAct/BioGRID) [PMID 31980649]; KDR (IntAct/BioGRID) [PMID 28065597].
PTPRR interacts with KIAA1614 (IntAct/BioGRID) [PMID 31980649]; LMNA (IntAct/BioGRID) [PMID 31980649]; LMTK2 (IntAct/BioGRID) [PMID 28065597]; LRPPRC (IntAct/BioGRID) [PMID 31980649]; LTN1 (BioGRID) [PMID 28675297]; MAD2L1BP (BioGRID) [PMID 27432908]; MAPK1 (IntAct/BioGRID/HPRD) [PMID 9857190, 10419510, 10601328, 25241761, 26186194, 27880917 and 4 more]; MAPK11 (BioGRID) [PMID 27432908]; MAPK14 (IntAct/DIP/BioGRID) [PMID 10601328, 23932588, 26186194, 27432908, 27880917, 28514442 and 1 more]; MAPK1IP1L (BioGRID) [PMID 27432908]; MAPK3 (IntAct/BioGRID/HPRD) [PMID 9857190, 10419510, 27880917]; MAPK7 (BioGRID/HPRD) [PMID 12042304]; MAPKAPK3 (BioGRID) [PMID 27432908]; MAT2A (IntAct/BioGRID) [PMID 31980649]; MRPS14 (IntAct/BioGRID) [PMID 31980649]; MRPS15 (IntAct/BioGRID) [PMID 31980649]; MRPS2 (IntAct/BioGRID) [PMID 31980649]; MRPS22 (IntAct/BioGRID) [PMID 31980649]; MRPS23 (IntAct/BioGRID) [PMID 31980649]; MRPS27 (IntAct/BioGRID) [PMID 31980649]; MRPS28 (IntAct/BioGRID) [PMID 31980649]; MRPS31 (IntAct/BioGRID) [PMID 31980649]; MRPS33 (IntAct/BioGRID) [PMID 31980649]; MRPS34 (IntAct/BioGRID) [PMID 31980649]; MRPS35 (IntAct/BioGRID) [PMID 31980649].
PTPRR interacts with MRPS5 (IntAct/BioGRID) [PMID 31980649]; MRPS7 (IntAct/BioGRID) [PMID 31980649]; MST1R (BioGRID) [PMID 28065597]; MTMR14 (IntAct/BioGRID) [PMID 31980649]; NCL (IntAct/BioGRID) [PMID 31980649]; NTRK1 (IntAct/BioGRID) [PMID 25921289, 28065597]; ONECUT1 (BIND) [PMID 14988562]; P4HB (IntAct/BioGRID) [PMID 31980649]; PCM1 (BioGRID) [PMID 28065597]; PDGFRB (IntAct) [PMID 19167335]; PFKFB3 (IntAct/BioGRID) [PMID 31980649]; PLEC (IntAct/BioGRID) [PMID 31980649]; PNMA2 (IntAct/BioGRID) [PMID 27880917]; PPM1B (IntAct/BioGRID) [PMID 31980649]; PRKACA (HPRD) [PMID 10601328]; PRORP (BioGRID) [PMID 28675297]; PTCD3 (IntAct/BioGRID) [PMID 31980649]; PTK7 (IntAct/BioGRID) [PMID 28065597]; PWP1 (IntAct/BioGRID) [PMID 31980649]; RAD23B (BioGRID) [PMID 28675297]; RET (IntAct/BioGRID) [PMID 28065597]; ROR1 (IntAct/BioGRID) [PMID 28065597]; ROR2 (IntAct/BioGRID) [PMID 28065597]; RPL22L1 (IntAct/BioGRID) [PMID 31980649]; RYK (IntAct/BioGRID) [PMID 28065597].
PTPRR interacts with SLC25A11 (IntAct/BioGRID) [PMID 31980649]; SLIRP (IntAct/BioGRID) [PMID 31980649]; SNX6 (IntAct/BioGRID) [PMID 27880917]; SS18 (BioGRID) [PMID 33961781]; SSX2 (BioGRID) [PMID 33961781]; SSX2B (BioGRID) [PMID 33961781]; STUB1 (BioGRID) [PMID 28675297]; TBC1D5 (IntAct/BioGRID) [PMID 27880917]; TCP1 (IntAct/BioGRID) [PMID 31980649]; TEK (IntAct/BioGRID) [PMID 28065597]; TMPO (IntAct/BioGRID) [PMID 31980649]; TRIM11 (IntAct/BioGRID) [PMID 27432908, 27880917]; WASHC5 (IntAct/BioGRID) [PMID 27880917].